Organism: Homo sapiens
Source: miEAA, NPInter mature

microRNAs (16):
- hsa-miR-103a-2-5p
- hsa-miR-129-2-3p
- hsa-miR-129-5p
- hsa-miR-154-3p
- hsa-miR-15b-5p
- hsa-miR-16-1-3p
- hsa-miR-195-3p
- hsa-miR-29a-5p
- hsa-miR-29b-2-5p
- hsa-miR-3167
- hsa-miR-376a-3p
- hsa-miR-376b-3p
- hsa-miR-424-5p
- hsa-miR-487a-3p
- hsa-miR-497-3p
- hsa-miR-503-3p

microRNA set: TMEM205
